Endothelial cell, Intestine
Mus musculus, CellMarker 2.0

Cell Ontology: CL:0000115
Papers: Distinct populations of crypt-associated fibroblasts act as signaling hubs to control colon homeostasis. PLoS biology 2020 (PMID 33306673) | Colon stroma mediates an inflammation-driven fibroblastic response controlling matrix remodeling and healing. PLoS biology 2022 (PMID 35085231)
Tissue: Intestine
Condition: normal

Marker genes (3):
- Lyve1 (lymphatic vessel endothelial hyaluronan receptor 1): experiment (PMID 35085231)
- Pecam1 (platelet/endothelial cell adhesion molecule 1): experiment (PMID 33306673, 35085231)
- Plvap (plasmalemma vesicle associated protein): experiment (PMID 35085231)
